# negative regulation of Rho protein signal transduction

Organism: Canis lupus familiaris
Source: Gene Ontology annotations
Aspect: biological process
Evidence codes: IBA biological aspect of ancestor; IEA electronic annotation; ISS sequence or structural similarity

Any process that stops, prevents, or reduces the frequency, rate or extent of Rho protein signal transduction.

Genes annotated directly (1):
- MYOC (myocilin): involved in, ISS; IEA

Genes annotated directly: involved in, IBA; IEA (5):
CCDC125, KCTD10, KCTD13, RASIP1, SCAI

Genes annotated directly: involved in, IEA (5):
- DLC1 (DLC1 Rho GTPase activating protein)
- ARHGAP30 (Rho GTPase activating protein 30)
- HEG1 (heart development protein with EGF like domains 1)
- FLCN (folliculin)
- TNFAIP1 (TNF alpha induced protein 1)

Identifier: GO:0035024
Synonyms: down regulation of Rho protein signal transduction; down-regulation of Rho protein signal transduction; downregulation of Rho protein signal transduction
Parent terms: is a regulation of Rho protein signal transduction; is a negative regulation of small GTPase mediated signal transduction
Regulates: negatively regulates Rho protein signal transduction
